GO term: glucosidase activity
Species: Xenopus laevis
Database: Gene Ontology annotations
Description: Catalysis of the hydrolysis of glucosyl compounds, substances containing a group derived from a cyclic form of glucose or a glucose derivative.
Identifier: GO:0015926
Parent terms: is a hydrolase activity, hydrolyzing O-glycosyl compounds
Child terms with annotated genes: beta-glucosidase activity (4); protein-glucosylgalactosylhydroxylysine glucosidase activity (1); alpha-glucosidase activity (8)
Aspect: molecular function
Evidence codes: IEA electronic annotation

Genes annotated directly (1):
- mogs.L (mannosyl-oligosaccharide glucosidase L homeolog): enables, IEA

Further genes annotated to more specific terms (12):
- agl.L (amylo-alpha-1,6-glucosidase and 4-alpha-glucanotransferase L homeolog)
- agl.S (amylo-alpha-1,6-glucosidase and 4-alpha-glucanotransferase S homeolog)
- gabpb2.S (GA binding protein transcription factor subunit beta 2 S homeolog)
- ganab.L (glucosidase II alpha subunit L homeolog)
- ganab.S (glucosidase II alpha subunit S homeolog)
- ganc.L (glucosidase alpha, neutral C L homeolog)
- gba1.L (glucosylceramidase beta 1 L homeolog)
- gba2.S (glucosidase, beta (bile acid) 2 S homeolog)
- gba3.L (glucosidase, beta, acid 3 (gene/pseudogene) L homeolog)
- lctl.L (lactase like L homeolog)
- pgghg.L (protein-glucosylgalactosylhydroxylysine glucosidase L homeolog)
- si.L (sucrase-isomaltase L homeolog)
